# Kenny-Caffey syndrome type 1

Organism: Saccharomyces cerevisiae S288C
Source: Alliance of Genome Resources disease annotations
Evidence codes: IEA electronic annotation

A Kenny-Caffey syndrome that has material basis in homozygous or compound heterozygous mutation in the TBCE gene, encoding tubulin-specific chaperone E, on chromosome 1q42.

Associated genes (1):
- PAC2 (Pac2p): implicated via orthology, IEA based on TBCE (Hsa)

Identifier: DOID:0080722
Synonyms: KCS1; Kenny-Caffey syndrome, autosomal recessive; Kenny-Caffey syndrome, autosomal recessive form; Kenny-Caffey syndrome, type I
Parent terms: is a autosomal recessive disease; is a Kenny-Caffey syndrome
